neurodevelopmental disorder with eye movement abnormalities and ataxia
Homo sapiens, GenCC gene-disease validity submissions

Identifier: MONDO:0859305

Genes (1):
- FRMD5 (FERM domain containing 5): moderate (autosomal dominant, Ambry Genetics); strong (autosomal dominant, Labcorp Genetics (formerly Invitae)) PMID:31785789 PMID:36206744; moderate (autosomal dominant, G2P) PMID:36206744; strong (autosomal dominant, PanelApp Australia) PMID:36206744
